autosomal recessive limb-girdle muscular dystrophy type 2C
Xenopus laevis, Alliance of Genome Resources disease annotations

An autosomal recessive limb-girdle muscular dystrophy that has material basis in homozygous mutation in the gamma-sarcoglycan gene (SGCG) on chromosome 13q12.

Identifier: DOID:0110277
Synonyms: autosomal recessive limb-girdle muscular dystrophy 5; DMDA; DMDA1; Duchenne-like muscular dystrophy, autosomal recessive, type 1; gamma-sarcoglycanopathy; LGMD2C
Parent terms: is a autosomal recessive limb-girdle muscular dystrophy
Evidence codes: IEA electronic annotation

Associated genes (2):
- sgcg.L (sarcoglycan gamma L homeolog): implicated via orthology, IEA based on SGCG (Hsa)
- sgcg.S (sarcoglycan gamma S homeolog): implicated via orthology, IEA based on SGCG (Hsa)
